Organism: Homo sapiens
Source: ChEA3 tissue library, circulatory
Content: genes co-expressed with the factor in samples of this tissue

Co-expressed genes (300):
RMDN1, VPS37A, NKIRAS1, MINDY3, KDM4C, GPR135, AP3S2, SCFD1, HDHD2, NT5C2, HDAC9, CERS5, BMPR1A, ANTXR1, ZNF655, AOPEP, PCSK7, WDR41, MTMR7, CLDN12, TCTN1, MAPDA, BAG2, PRKG1, ZNF334,
DTWD1, STK39, NHS, ZNF558, CLHC1, RBPMS, ZNF44, TTPAL, MAP9, RP11-495P10.10, TMEM229B, CCDC91, DYNC2LI1, TPD52L1, RHBDD1, UGP2, FAM231D, FAM47E-STBD1, ZNF25, ZHX3, UMAD1, ATP13A3, ASPH, UGGT2, NIT2,
SNX24, ZNF549, RARS2, UBXN8, GSTM2, TSEN15, GRAMD2B, BEND6, B4GALT4, HYDIN, IL1RAP, FRS2, MAML2, PCBP3, CNST, SHC4, TTLL7, YAP1, PPP3CC, MYH8, HDDC2, AMMECR1, ZNF441, AKT2, PICALM,
CTC-493P15.2, MRAS, ZFP28, ZNF577, THUMPD3, PPP3CB, ATP6AP1L, CATSPERT, RELCH, ATAD1, SPRED1, BLTP3B, RXYLT1, MAP3K7, C18orf32, RP11-366M4.11, ADAMTSL4, TMEM165, USP45, DIPK1A, AP4E1, ZNF439, NECAP1, CCDC8, SGPP1,
SPEG, LMOD1, SLC22A15, SLC20A2, RP11-255H23.5, TRAF3IP2, IRAG1, RP11-43F13.1, UST, STAMBP, MTERF1, FGF1, STAM, BX004987.1, HSPA12A, MR1, ZNF763, DCAF6, NEK7, ENAH, PCNX4, TTC3P1, SPECC1, CAP2, PTCD2,
KLC1, ZNF470, APPL2, GNG10, EPDR1, BLZF1, SDC2, OR2A9P, PDE5A, ITGA1, MICU3, RGN, ZMYM6, RPL23AP82, CAPS2, VCAN, STAMBPL1, VWA8, FGGY, LMO7, CALD1, IGIP, ABAT, EDNRA, RNLS,
LMLN, KCTD18, HACD4, PHTF2, L3HYPDH, WDFY2, SLC35F4, MOK, TRPV3, PRKAB2, LASP1NB, CYB5R2, SNX30, RAB31, ASAH2, DET1, PNPLA4, TEAD3, PRRX1, SIPA1L1, PTPN3, HLA-L, CLIP4, STBD1, CHP2,
DYRK2, PIGB, SPRED2, CECR7, FBXO25, TACR2, SPEF2, RP3-403A15.5, SLC30A9, TMEM167B, PID1, LINC00680, CAPRIN2, NR3C1, CPED1, TPTEP1, NDFIP2, MTCO1P1, CFAP44, FAS, CDC14B, PPIEL, TMEM167A, HAND2, URI1,
GPHRB, TPM1, SULT1C5P, LNPK, C8orf88, EMC2, SLC25A46, PCDHGA7, UQCC1, DZIP3, VGLL3, SHLD2, RASAL2, LRRN3, SLC11A2, CYP2E1, ZNF594, RUNX1, NOTCH2NLA, TPM2, ADH4, SH3BGR, SCRN3, NPTN, WFDC3,
MFAP5, RP11-697N18.3, SCO1, MYH13, ARHGEF9, FHL1, PRR16, HPS5, C1QTNF1, ADAMTSL5, TEAD1, ZNF621, LGR4, PLEKHA2, ARHGAP42, SLCO3A1, SATB2, LARP6, ASPHD1, SLC39A14, NF1, ZNF605, RMDN2, MYSM1, BCAS4,
HYCC1, DYNAP, DLGAP1, PTGR2, PPP1R3C, ANKRD6, MALT1, TMEM218, IRS1, BMAL1, PDGFRA, SETMAR, BICC1, RP11-586E1.1, CTBS, PDZK1, TTC34, MON2, MAGEF1, VN1R1, UBXN2B, FBXO9, CSRP2, GATA4, BRSK1,
TENT2, SARM1, GFPT1, IL17RA, AC016577.1, CC2D2A, TNS1, ZNF429, ALDH3B1, SYNPO2, HIGD1A, DENND2B, BCLAF3, MAP2K4, TEX10, EPS8, TIGD1, ANKRD20A3P, CHMP1B2P, MAP4K3, CCDC148, CLMP, DNAJC24, RNASEL, KCNJ9

Transcription factor: ZNF433 (zinc finger protein 433)
